Gene set: bcl-2
Species: Homo sapiens
Database: Harmonizome dataset Phosphosite Textmining Biological Term Annotations
Description: B-cell CLL/lymphoma 2. This gene encodes an integral outer mitochondrial membrane protein that blocks the apoptotic death of some cells such as lymphocytes. Constitutive expression of BCL2, such as in the case of translocation of BCL2 to Ig heavy chain locus, is thought to be the cause of follicular lymphoma. Two transcript variants, produced by alternate splicing, differ in their C-terminal ends. [provided by RefSeq, Jul 2008] (NCBI Entrez Gene Database, 596)
Set type: biological term
Association: protein-biological term associations by occurrence of biological term in abstracts of publications describing phosphosite on protein
Measurement: association by text-mining

Genes (130):
- ACACA (acetyl-CoA carboxylase alpha)
- AKT1 (AKT serine/threonine kinase 1)
- AKT1S1 (AKT1 substrate 1)
- APBB2 (amyloid beta precursor protein binding family B member 2)
- ATF1 (activating transcription factor 1)
- ATM (ATM serine/threonine kinase)
- BAD (BCL2 associated agonist of cell death)
- BAG3 (BAG cochaperone 3)
- BAK1 (BCL2 antagonist/killer 1)
- BAX (BCL2 associated X, apoptosis regulator)
- BBC3 (BCL2 binding component 3)
- BCL2 (BCL2 apoptosis regulator)
- BCL2L1 (BCL2 like 1)
- BCL2L11 (BCL2 like 11)
- BCL2L12 (BCL2 like 12)
- BCR (BCR activator of RhoGEF and GTPase)
- BECN1 (beclin 1)
- BID (BH3 interacting domain death agonist)
- BIK (BCL2 interacting killer)
- BIRC5 (baculoviral IAP repeat containing 5)
- BMF (Bcl2 modifying factor)
- BMX (BMX non-receptor tyrosine kinase)
- CAMK2A (calcium/calmodulin dependent protein kinase II alpha)
- CAMK2B (calcium/calmodulin dependent protein kinase II beta)
- CAMK2G (calcium/calmodulin dependent protein kinase II gamma)
- CBL (Cbl proto-oncogene)
- CDC25A (cell division cycle 25A)
- CDC25C (cell division cycle 25C)
- CDK1 (cyclin dependent kinase 1)
- CDK2 (cyclin dependent kinase 2)
- CHEK1 (checkpoint kinase 1)
- CHEK2 (checkpoint kinase 2)
- CHUK (component of inhibitor of nuclear factor kappa B kinase complex)
- CREB1 (cAMP responsive element binding protein 1)
- CRKL (CRK like proto-oncogene, adaptor protein)
- CSF2RB (colony stimulating factor 2 receptor subunit beta)
- CTBP1 (C-terminal binding protein 1)
- DYNLL1 (dynein light chain LC8-type 1)
- EGFR (epidermal growth factor receptor)
- EIF2S1 (eukaryotic translation initiation factor 2 subunit alpha)
- EIF4E (eukaryotic translation initiation factor 4E)
- EIF4EBP1 (eukaryotic translation initiation factor 4E binding protein 1)
- ELK1 (ETS transcription factor ELK1)
- EPOR (erythropoietin receptor)
- ERBB2 (erb-b2 receptor tyrosine kinase 2)
- ESR1 (estrogen receptor 1)
- ETS2 (ETS proto-oncogene 2, transcription factor)
- FLT3 (fms related receptor tyrosine kinase 3)
- FOXO1 (forkhead box O1)
- FOXO3 (forkhead box O3)
- GATA1 (GATA binding protein 1)
- GSK3A (glycogen synthase kinase 3 alpha)
- GSK3B (glycogen synthase kinase 3 beta)
- H2AX (H2A.X variant histone)
- H3C1 (H3 clustered histone 1)
- HSPB1 (heat shock protein family B (small) member 1)
- HSPB6 (heat shock protein family B (small) member 6)
- IKBKB (inhibitor of nuclear factor kappa B kinase subunit beta)
- IKBKG (inhibitor of nuclear factor kappa B kinase regulatory subunit gamma)
- IL7R (interleukin 7 receptor)
- JAK1 (Janus kinase 1)
- JAK2 (Janus kinase 2)
- JUN (Jun proto-oncogene, AP-1 transcription factor subunit)
- KIT (KIT proto-oncogene, receptor tyrosine kinase)
- LAT (linker for activation of T cells)
- LCK (LCK proto-oncogene, Src family tyrosine kinase)
- LGALS3 (galectin 3)
- MAP2K1 (mitogen-activated protein kinase kinase 1)
- MAP2K2 (mitogen-activated protein kinase kinase 2)
- MAP3K11 (mitogen-activated protein kinase kinase kinase 11)
- MAP3K5 (mitogen-activated protein kinase kinase kinase 5)
- MAPK1 (mitogen-activated protein kinase 1)
- MAPK10 (mitogen-activated protein kinase 10)
- MAPK14 (mitogen-activated protein kinase 14)
- MAPK3 (mitogen-activated protein kinase 3)
- MAPK8 (mitogen-activated protein kinase 8)
- MAPKAPK2 (MAPK activated protein kinase 2)
- MCL1 (MCL1 apoptosis regulator, BCL2 family member)
- MITF (melanocyte inducing transcription factor)
- MKNK1 (MAPK interacting serine/threonine kinase 1)
- MTOR (mechanistic target of rapamycin kinase)
- MYB (MYB proto-oncogene, transcription factor)
- MYC (MYC proto-oncogene, bHLH transcription factor)
- NBN (nibrin)
- NFKBIA (NFKB inhibitor alpha)
- NR3C1 (nuclear receptor subfamily 3 group C member 1)
- NR4A1 (nuclear receptor subfamily 4 group A member 1)
- PDPK1 (3-phosphoinositide dependent protein kinase 1)
- PLCG1 (phospholipase C gamma 1)
- PMAIP1 (phorbol-12-myristate-13-acetate-induced protein 1)
- POLR2A (RNA polymerase II subunit A)
- PPP1CA (protein phosphatase 1 catalytic subunit alpha)
- PPP2R5A (protein phosphatase 2 regulatory subunit B'alpha)
- PRKAA1 (protein kinase AMP-activated catalytic subunit alpha 1)
- PRKACA (protein kinase cAMP-activated catalytic subunit alpha)
- PRKCD (protein kinase C delta)
- PRKCI (protein kinase C iota)
- PRKD1 (protein kinase D1)
- PRKDC (protein kinase, DNA-activated, catalytic subunit)
- PTK2 (protein tyrosine kinase 2)
- PTRH2 (peptidyl-tRNA hydrolase 2)
- RAC1 (Rac family small GTPase 1)
- RAD9A (RAD9 checkpoint clamp component A)
- RAF1 (Raf-1 proto-oncogene, serine/threonine kinase)
- RB1 (RB transcriptional corepressor 1)
- RELA (RELA proto-oncogene, NF-kB subunit)
- RET (ret proto-oncogene)
- RPS6 (ribosomal protein S6)
- RPS6KA1 (ribosomal protein S6 kinase A1)
- RPS6KB1 (ribosomal protein S6 kinase B1)
- SFN (stratifin)
- SH3GLB1 (SH3 domain containing GRB2 like, endophilin B1)
- SHC1 (SHC adaptor protein 1)
- SPI1 (Spi-1 proto-oncogene)
- SRC (SRC proto-oncogene, non-receptor tyrosine kinase)
- STAT1 (signal transducer and activator of transcription 1)
- STAT3 (signal transducer and activator of transcription 3)
- STAT5A (signal transducer and activator of transcription 5A)
- TP53 (tumor protein p53)
- TP73 (tumor protein p73)
- TRIM28 (tripartite motif containing 28)
- TSC2 (TSC complex subunit 2)
- WWOX (WW domain containing oxidoreductase)
- XIAP (X-linked inhibitor of apoptosis)
- XRCC6 (X-ray repair cross complementing 6)
- YAP1 (Yes1 associated transcriptional regulator)
- YWHAB (tyrosine 3-monooxygenase/tryptophan 5-monooxygenase activation protein beta)
- YWHAZ (tyrosine 3-monooxygenase/tryptophan 5-monooxygenase activation protein zeta)
- ZNF420 (zinc finger protein 420)
- ZNHIT1 (zinc finger HIT-type containing 1)
